# KEGG_MEDICUS_REFERENCE_MYO5A_MEDIATED_VESICLE_TRANSPORT

Organism: Homo sapiens
Source: MSigDB 2026.2.Hs, KEGG MEDICUS pathways

Pathway Definition from KEGG: Actin == MYO5A+MLPH+RAB27A == Melanosome. MYO5A-mediated vesicle transport. Pathway ID: N01851. Pathway type: Reference. Pathway class: nt06541 Cytoskeleton in neurons.

Members (5):
- MYO5A (myosin VA)
- ACTG1 (actin gamma 1)
- RAB27A (RAB27A, member RAS oncogene family)
- MLPH (melanophilin)
- ACTB (actin beta)

Exact source: N01851
